embryonic/larval tracheal dorsal trunk
Drosophila melanogaster, Alliance of Genome Resources curated wild-type expression

The main airway of the larval/embryonic tracheal system, linking its metameric units and spanning the length of the animal from the anterior spiracle in the prothoracic segment to the posterior spiracle in A8 on the same side. There are two per larva, left and right.

Identifier: FBbt:00000212
Synonyms: larval dorsal longitudinal trunk; larval dorsal trunk; larval DT; larval great lateral trunk
Parent terms: is a embryonic/larval tracheal section; is a primary tracheal branch

Genes expressed here (137):
- esg (escargot): (embryonic stage, in situ reporter) PMID:28305845
- CG1299 (uncharacterized protein): (embryonic stage 13, RNA in situ); (embryonic stage 14, RNA in situ); 2 more
- Eh (Eclosion hormone): (larval stage, in situ reporter) PMID:32408174
- SP1029 (SP1029): (embryonic stage 16, RNA in situ); (embryonic stage 15, RNA in situ); 2 more
- dpy (dumpy): (embryonic stage 15, RNA in situ); (embryonic stage 16, RNA in situ); 2 more
- tnc (tenectin): (embryonic stage 15, immunohistochemistry) PMID:22876194
- apn (apnoia): (embryonic stage 16, RNA in situ) PMID:30645584; (embryonic stage 15, immunohistochemistry) PMID:30645584; 2 more
- ND-ACP (NADH dehydrogenase (ubiquinone) acyl carrier protein): (embryonic stage 16, northern) PMID:10394906; (embryonic stage 15, northern) PMID:10394906; 2 more
- ppk10 (pickpocket 10): (embryonic stage 17, RNA in situ) PMID:12571352; (first instar larval stage, in situ reporter) PMID:12571352
- Cda4 (Chitin deacetylase-like 4): (embryonic stage 16, RNA in situ); (embryonic stage 15, RNA in situ); 2 more
- tal-1A (tarsal-less 1A): (embryonic stage 13, RNA in situ); (embryonic stage 15, RNA in situ); 2 more
- Mvd (Mevalonate diphosphate decarboxylase): (embryonic stage 15, RNA in situ) PMID:24928808
- obst-A (obstructor-A): (embryonic stage 14, RNA in situ); (embryonic stage 15, RNA in situ); 2 more
- TyrRII (Tyramine receptor II): (third instar larval stage, in situ reporter) PMID:25743690
- CG6847 (uncharacterized protein): (embryonic stage 14, RNA in situ); (embryonic stage 15, RNA in situ); 2 more
- GILT1 (Gamma-interferon-inducible lysosomal thiol reductase 1): (embryonic stage 15, RNA in situ) PMID:24928808
- ogre (optic ganglion reduced): (embryonic stage 15, RNA in situ) PMID:24928808
- Spn88Ea (Serpin 88Ea): (embryonic stage 14, RNA in situ); (embryonic stage 15, RNA in situ); 2 more
- CG42749 (uncharacterized protein): (embryonic stage 14, RNA in situ); (embryonic stage 15, RNA in situ); 5 more
- btl (breathless): (third instar - uncleared gut stage, in situ reporter) PMID:20940225; (prepupal stage, in situ reporter) PMID:20940225; 11 more
- CG5618 (uncharacterized protein): (embryonic stage 13, RNA in situ); (embryonic stage 14, RNA in situ); 2 more
- dnd (dead end): (embryonic stage 13, immunohistochemistry) PMID:17919535; (dorsal closure stage, immunohistochemistry) PMID:17919535; 10 more
- Inx2 (Innexin 2): (embryonic stage 16, RNA in situ); (embryonic stage 13, RNA in situ); 2 more
- CG16798 (uncharacterized protein): (embryonic stage 15, RNA in situ); (embryonic stage 16, RNA in situ); 2 more
- Cul5 (Cullin 5): (embryonic stage 16, immunohistochemistry) PMID:21869472
- exp (expansion): (embryonic stage 16, immunohistochemistry) PMID:24973580; (embryonic stage 16, immunohistochemistry) PMID:25617778; 16 more
- ppk19 (pickpocket 19): (embryonic stage 16, RNA in situ) PMID:12571352; (embryonic stage 17, RNA in situ) PMID:12571352
- CG32548 (uncharacterized protein): (embryonic stage 16, RNA in situ); (embryonic stage 14, RNA in situ); 2 more
- CG8568 (uncharacterized protein): (embryonic stage 15, RNA in situ); (embryonic stage 16, RNA in situ); 2 more
- CG12009 (uncharacterized protein): (embryonic stage 16, RNA in situ); (embryonic stage 15, RNA in situ); 2 more
- CG31523 (uncharacterized protein): (embryonic stage 14, RNA in situ); (embryonic stage 13, RNA in situ); 2 more
- side-VII (sidestep VII): (embryonic stage 14, RNA in situ) PMID:28829740
- CG5397 (uncharacterized protein): (embryonic stage 16, RNA in situ); (embryonic stage 15, RNA in situ); 2 more
- vri (vrille): (embryonic stage 13, immunohistochemistry) PMID:20507356
- CG16820 (uncharacterized protein): (embryonic stage 13, RNA in situ); (embryonic stage 15, RNA in situ); 2 more
- CG7997 (uncharacterized protein): (embryonic stage 14, RNA in situ); (embryonic stage 13, RNA in situ); 2 more
- crp (cropped): (larval stage, immunohistochemistry) PMID:25888431
- Pgant35A (Polypeptide N-acetylgalactosaminyltransferase 35A): (embryonic stage 16, RNA in situ) PMID:16251381; (embryonic stage 17, RNA in situ) PMID:16251381
- CG3777 (uncharacterized protein): (embryonic stage 16, RNA in situ); (embryonic stage 14, RNA in situ); 2 more
- CG11686 (uncharacterized protein): (embryonic stage 13, RNA in situ); (embryonic stage 16, RNA in situ); 2 more
- sas (stranded at second): (embryonic stage 16, immunohistochemistry) PMID:23764287
- wgn (wengen): (embryonic stage 16, RNA in situ); (embryonic stage 13, RNA in situ); 2 more
- CG14356 (uncharacterized protein): (embryonic stage 14, RNA in situ); (embryonic stage 15, RNA in situ); 2 more
- obst-B (obstructor-B): (embryonic stage 14, RNA in situ); (embryonic stage 16, RNA in situ); 3 more
- Cpr64Ad (Cuticular protein 64Ad): (embryonic stage 16, RNA in situ); (embryonic stage 15, RNA in situ); 2 more
- Cpr66D (Cuticular protein 66D): (embryonic stage 14, RNA in situ); (embryonic stage 15, RNA in situ); 5 more
- CG4324 (uncharacterized protein): (embryonic stage 15, RNA in situ) PMID:24928808
- CG4115 (uncharacterized protein): (embryonic stage 14, RNA in situ); (embryonic stage 13, RNA in situ); 2 more
- cysu (Curly Su): (embryonic stage 15, RNA in situ); (embryonic stage 15, RNA in situ) PMID:24928808; 3 more
- dysf (dysfusion): (embryonic stage 16, immunohistochemistry) PMID:12897136; (embryonic stage 17, immunohistochemistry) PMID:12897136
- CG10936 (uncharacterized protein): (embryonic stage 13, RNA in situ); (embryonic stage 14, RNA in situ); 2 more
- boly (borrelly): (embryonic stage 15, RNA in situ); (embryonic stage 16, RNA in situ); 2 more
- anon-47Aa (anon-47Aa): (embryonic stage 15, in situ reporter) PMID:28305845; (embryonic stage 17, in situ reporter) PMID:28305845; 1 more
- tal-AA (tarsal-less AA): (embryonic stage 16, RNA in situ); (embryonic stage 15, RNA in situ); 2 more
- Moe (Moesin): (embryonic stage 15, RNA in situ); (embryonic stage 14, RNA in situ); 2 more
- CG15529 (uncharacterized protein): (embryonic stage 13, RNA in situ); (embryonic stage 16, RNA in situ); 2 more
- tkv (thickveins): (embryonic stage 15, RNA in situ); (embryonic stage 13, RNA in situ); 2 more
- Ugt50B3 (UDP-glycosyltransferase family 50 member B3): (embryonic stage 15, RNA in situ) PMID:24928808
- Spn100A (Serpin 100A): (embryonic stage 14, RNA in situ); (embryonic stage 16, RNA in situ); 2 more
- Nep1 (Neprilysin 1): (embryonic stage 15, RNA in situ); (embryonic stage 16, RNA in situ); 2 more
- scb (scab): (embryonic stage 17, RNA in situ) PMID:9409675
- ppk13 (pickpocket 13): (second instar larval stage, in situ reporter) PMID:12571352
- tpr (tracheal-prostasin): (embryonic stage 15, RNA in situ); (embryonic stage 13, RNA in situ); 2 more
- ppk28 (pickpocket 28): (embryonic stage 16, RNA in situ) PMID:12571352; (embryonic stage 17, RNA in situ) PMID:12571352
- hiro (highroad): (embryonic stage 13, RNA in situ); (embryonic stage 14, RNA in situ); 2 more
- CG11370 (uncharacterized protein): (embryonic stage 15, RNA in situ); (embryonic stage 14, RNA in situ); 2 more
- Rab9 (Rab9): (embryonic stage 16, RNA in situ) PMID:23322046
- Tsf2 (Transferrin 2): (embryonic stage 15, RNA in situ) PMID:24928808
- BicD (Bicaudal D): (embryonic stage 15, RNA in situ); (embryonic stage 16, RNA in situ); 2 more
- mmy (mummy): (embryonic stage 16, RNA in situ); (embryonic stage 14, RNA in situ); 2 more
- Delta (delta): (embryonic stage, immunohistochemistry) PMID:8330521; (embryonic stage 13, RNA in situ); 3 more
- Reg-5 (Rhythmically expressed gene 5): (embryonic stage 16, RNA in situ); (embryonic stage 15, RNA in situ); 2 more
- Pgant2 (Polypeptide N-Acetylgalactosaminyltransferase 2): (embryonic stage 16, RNA in situ) PMID:16251381; (embryonic stage 17, RNA in situ) PMID:16251381
- loco (locomotion defects): (embryonic stage 13, RNA in situ); (embryonic stage 15, RNA in situ); 2 more
- Alp9 (Alkaline phosphatase 9): (embryonic stage 16, RNA in situ); (embryonic stage 13, RNA in situ); 2 more
- Lip1 (Lipase 1): (embryonic stage 14, RNA in situ); (embryonic stage 15, RNA in situ); 2 more
- Osi19 (Osiris 19): (embryonic stage 14, RNA in situ) PMID:29309404
- salm (spalt major): (embryonic stage 14, immunohistochemistry) PMID:12117809; (embryonic stage 16, in situ reporter) PMID:11003840; 5 more
- NT1 (Neurotrophin 1): (embryonic stage 14, RNA in situ); (embryonic stage 15, RNA in situ); 2 more
- St4 (Sulfotransferase 4): (embryonic stage 14, RNA in situ) PMID:23865965
- CG12723 (uncharacterized protein): (embryonic stage 16, RNA in situ); (embryonic stage 13, RNA in situ); 2 more
- CG12206 (uncharacterized protein): (embryonic stage 16, RNA in situ); (embryonic stage 13, RNA in situ); 2 more
- ppk11 (pickpocket 11): (embryonic stage 17, RNA in situ) PMID:12571352; (embryonic stage 15, RNA in situ) PMID:12571352; 2 more
- ppk14 (pickpocket 14): (embryonic stage 17, RNA in situ) PMID:12571352
- dsx-c73A (doublesex cognate 73A): (embryonic stage 17, immunohistochemistry) PMID:18351665; (embryonic stage 15, RNA in situ) PMID:18351665; 4 more
- Osi20 (Osiris 20): (embryonic stage 16, RNA in situ); (embryonic stage 14, RNA in situ); 2 more
- tal-3A (tarsal-less 3A): (embryonic stage 15, RNA in situ); (embryonic stage 16, RNA in situ); 2 more
- Osi18 (Osiris 18): (embryonic stage 14, RNA in situ) PMID:29309404
- grass (Gram-positive Specific Serine protease): (embryonic stage 16, RNA in situ); (embryonic stage 14, RNA in situ); 2 more
- CG14866 (uncharacterized protein): (embryonic stage 15, RNA in situ); (embryonic stage 14, RNA in situ); 2 more
- Osi15 (Osiris 15): (embryonic stage 15, RNA in situ); (embryonic stage 14, RNA in situ); 2 more
- ppk7 (pickpocket 7): (embryonic stage 17, RNA in situ) PMID:12571352; (embryonic stage 16, RNA in situ) PMID:12571352
- Octbeta1R (Octopamine beta1 receptor): (third instar larval stage, in situ reporter) PMID:25743690
- CG11786 (uncharacterized protein): (embryonic stage 16, RNA in situ); (embryonic stage 13, RNA in situ); 2 more
- CG13627 (uncharacterized protein): (embryonic stage 15, RNA in situ); (embryonic stage 16, RNA in situ); 2 more
- CG16786 (uncharacterized protein): (embryonic stage 16, RNA in situ); (embryonic stage 15, RNA in situ); 3 more
- CG31344 (uncharacterized protein): (embryonic stage 14, RNA in situ); (embryonic stage 13, RNA in situ); 2 more
- CrebA (Cyclic-AMP response element binding protein A): (embryonic stage 14, RNA in situ); (embryonic stage 15, RNA in situ); 2 more
- Hmgs (HMG Coenzyme A synthase): (embryonic stage 13, RNA in situ); (embryonic stage 14, RNA in situ); 2 more
- Ptp10D (Protein tyrosine phosphatase 10D): (embryonic stage 16, immunohistochemistry) PMID:23764287
- mey (morpheyus): (embryonic stage 15, RNA in situ); (embryonic stage 16, RNA in situ); 2 more
- Treh (Trehalase): (embryonic stage 14, RNA in situ); (embryonic stage 16, RNA in situ); 2 more
- stan (starry night): (embryonic stage 14, immunohistochemistry) PMID:19146847; (embryonic stage 13, immunohistochemistry) PMID:19146847; 1 more
- ImpE1 (Ecdysone-inducible gene E1): (embryonic stage 13, RNA in situ); (embryonic stage 15, RNA in situ); 2 more
- bnl (branchless): (pupal stage, in situ reporter) PMID:24408434
- Gnpnat (Glucosamine-phosphate N-acetyltransferase): (embryonic stage 15, RNA in situ); (embryonic stage 13, RNA in situ); 2 more
- Osi9 (Osiris 9): (embryonic stage 14, RNA in situ); (embryonic stage 15, RNA in situ); 2 more
- zfh2 (Zn finger homeodomain 2): (embryonic stage, in situ reporter) PMID:12376110
- CG3376 (uncharacterized protein): (embryonic stage 13, RNA in situ); (embryonic stage 14, RNA in situ); 2 more
- Cyp301a1 (Cytochrome P450 301a1): (embryonic stage 15, RNA in situ); (embryonic stage 16, RNA in situ); 2 more
- CG6118 (uncharacterized protein): (embryonic stage 14, RNA in situ); (embryonic stage 15, RNA in situ); 2 more
- CG9812 (uncharacterized protein): (embryonic stage 16, RNA in situ); (embryonic stage 14, RNA in situ); 2 more
- crok (crooked): (embryonic stage 12, RNA in situ) PMID:20570942; (embryonic stage 13, immunohistochemistry) PMID:20570942; 8 more
- CG9503 (uncharacterized protein): (embryonic stage 15, RNA in situ); (embryonic stage 16, RNA in situ); 2 more
- RnrS (Ribonucleoside diphosphate reductase small subunit): (embryonic stage 14, RNA in situ); (embryonic stage 13, RNA in situ); 2 more
- uif (uninflatable): (embryonic stage, immunohistochemistry) PMID:19818339
- Lac (Lachesin): (embryonic stage 15, RNA in situ); (embryonic stage 13, RNA in situ); 2 more
- Abd-B (Abdominal B): (embryonic stage 13, RNA in situ); (embryonic stage 15, RNA in situ); 2 more
- Pgant1 (Polypeptide N-Acetylgalactosaminyltransferase 1): (embryonic stage 14, RNA in situ); (embryonic stage 13, RNA in situ); 2 more
- Vhl (von Hippel-Lindau): (embryonic stage 17, RNA in situ) PMID:10851083; (embryonic stage 15, RNA in situ) PMID:10851083; 1 more
- ATP7 (ATP7): (embryonic stage, immunohistochemistry) PMID:16251357
- CG13049 (uncharacterized protein): (embryonic stage 16, RNA in situ); (embryonic stage 14, RNA in situ); 2 more
- LamC (Lamin C): (embryonic stage 15, western) PMID:7593280; (embryonic stage 15, RNA in situ); 4 more
- Nach (nach): (embryonic stage 16, RNA in situ) PMID:12571352; (third instar larval stage, in situ reporter) PMID:24408434; 3 more
- CG11905 (uncharacterized protein): (embryonic stage 14, RNA in situ); (embryonic stage 13, RNA in situ); 2 more
- ppk12 (pickpocket 12): (embryonic stage 17, RNA in situ) PMID:12571352
- mas (masquerade): (embryonic stage 14, RNA in situ); (embryonic stage 15, RNA in situ); 3 more
- CG6055 (uncharacterized protein): (embryonic stage 16, RNA in situ); (embryonic stage 14, RNA in situ); 2 more
- CG46385 (uncharacterized protein): (embryonic stage 15, RNA in situ) PMID:24928808
- reb (rebuf): (embryonic stage 17, immunohistochemistry) PMID:25617778; (embryonic stage 14, RNA in situ); 8 more
- CG43366 (uncharacterized protein): (embryonic stage 16, RNA in situ); (embryonic stage 13, RNA in situ); 2 more
- Wdr62 (WD repeat domain 62): (embryonic stage 13, RNA in situ); (embryonic stage 15, RNA in situ); 2 more
- salr (spalt-related): (embryonic stage 13, RNA in situ); (embryonic stage 16, RNA in situ); 2 more
- Cyp18a1 (Cytochrome P450 18a1): (embryonic stage 16, RNA in situ); (embryonic stage 13, RNA in situ); 2 more
- tal-2A (tarsal-less 2A): (embryonic stage 15, RNA in situ); (embryonic stage 14, RNA in situ); 2 more
- CG13196 (uncharacterized protein): (embryonic stage 14, RNA in situ); (embryonic stage 13, RNA in situ); 2 more
- CG45064 (uncharacterized protein): (embryonic stage 15, RNA in situ) PMID:24928808
